GO term: ADP transmembrane transporter activity
Species: Homo sapiens
Database: Gene Ontology annotations
Description: Enables the transfer of ADP, adenosine diphosphate, from one side of a membrane to the other.
Identifier: GO:0015217
Parent terms: is a adenine nucleotide transmembrane transporter activity; is a purine ribonucleotide transmembrane transporter activity
Child terms with annotated genes: ATP:ADP antiporter activity (6); ADP:phosphate antiporter activity (3)
Aspect: molecular function
Evidence codes: IBA biological aspect of ancestor; IDA direct assay; IEA electronic annotation; IMP mutant phenotype; ISS sequence or structural similarity

Genes annotated directly (5):
- SLC25A4 (solute carrier family 25 member 4): enables, IDA PMID:30046662
- SLC25A41 (solute carrier family 25 member 41): enables, ISS; IEA
- SLC25A17 (solute carrier family 25 member 17): enables, IDA PMID:22185573; IBA
- SLC17A9 (solute carrier family 17 member 9): enables, IMP PMID:18375752
- SLC25A42 (solute carrier family 25 member 42): enables, IDA PMID:19429682

Further genes annotated to more specific terms (6):
SLC25A23 SLC25A24 SLC35B1 SLC25A31 SLC25A5 SLC25A6
